Organism: Bos taurus
Source: Gene Ontology annotations
Aspect: biological process
Evidence codes: IEA electronic annotation; ISS sequence or structural similarity

Genes annotated directly (1):
- CIB1 (calcium and integrin binding 1): involved in, ISS; IEA

GO term: endomitotic cell cycle
A mitotic cell cycle in which chromosomes are replicated and sister chromatids separate, but spindle formation, nuclear membrane breakdown and nuclear division do not occur, resulting in an increased number of chromosomes in the cell.
Identifier: GO:0007113
Parent terms: is a mitotic cell cycle
